# galactokinase activity

Organism: Candida tropicalis MYA-3404
Source: Gene Ontology annotations
Aspect: molecular function
Evidence codes: IEA electronic annotation

Catalysis of the reaction: D-galactose + ATP = alpha-D-galactose 1-phosphate + ADP + 2 H+.

Genes annotated directly (1):
- GAL1 (galactokinase): enables, IEA

Identifier: GO:0004335
Parent terms: is a phosphotransferase activity, alcohol group as acceptor; is a carbohydrate kinase activity
